Organism: Pseudomonas aeruginosa PAO1
Source: Gene Ontology annotations
Aspect: cellular component
Evidence codes: EXP inferred from experiment; IEA electronic annotation

Genes annotated directly (2):
- PA1510 (hypothetical protein): located in, EXP PMID:27477276
- pilA (type 4 fimbrial protein PilA): located in, EXP PMID:23266901; IEA

GO term: host cell endoplasmic reticulum membrane
The lipid bilayer surrounding the host cell endoplasmic reticulum.
Identifier: GO:0044167
Synonyms: host endoplasmic reticulum membrane
Parent terms: is a host cell membrane; part of host cell endomembrane system; part of host cell endoplasmic reticulum
